# vesicles

Organism: Homo sapiens
Source: Harmonizome dataset GeneRIF Biological Term Annotations
Set type: biological term
Association: gene-biological term associations from literature-supported statements describing functions of genes
Measurement: association by literature curation

Genes (326):
AAK1, ABCA1, ABCA3, ABCB1, ABCB9, ABCC1, ABCC2, ABCC3, ABCC4, ABCG2, ABI1, ACAT1, ADAM10, ADIPOQ, ADRA2A, AGO2, AIFM1, AKAP1, ALDH1A2, ALOX15, ANXA1, AP1AR, AP1G1, AP3B1, APBB2,
APLN, APLNR, APOA1, APOH, APP, APPL1, AQP1, AQP2, ARAP3, ARF1, ARF6, ARFGAP1, ARFGAP2, ARFGAP3, ARFGEF2, ARL3, ARRB2, ATP2A2, ATP7B, AZIN2, AZU1, BAG5, BID, BPI, BSG,
BSN, BSPH1, CALU, CALY, CASP3, CASP8, CASR, CAV1, CCDC88A, CCL5, CD14, CD247, CD3D, CD3E, CD3G, CD46, CD86, CD99, CEP83, CHGA, CHGB, CHRNA7, CLCN5, CLIC1, CLIC2,
CLINT1, CLN6, CLTC, COPA, CPLX1, CTNNB1, CTSB, CTSD, CTTN, CXCL12, CXCR4, CYP19A1, CYP4F8, DCTN4, DDI2, DENND5A, DNAJC5, DNAJC6, DPP4, DSC3, DTX3, DYNLL1, DYNLT1, DYSF, EGFR,
EIF3A, ERAP1, EXOC2, EXOC5, EXOC8, F13A1, F3, F8, FAS, FASLG, FGF2, FHOD1, FKBP6, FLNA, FLOT1, FLOT2, FNBP1, FOLR1, FUT3, GAK, GCC2, GCNT1, GGA1, GGA2, GJA1,
GNLY, GOLGA1, GOLGA2, GOLGA4, GOLGA5, GOLPH3, GOSR1, GOSR2, GPR132, GRB2, HGS, HLA-DRA, HMGB1, HPS3, HSPA1B, IFITM3, IFNG, IFNGR1, IL4, IL6, INS, ITGB2, JUN, KCNE1, KCNH2,
KCNQ1, KIDINS220, KIF3B, KIF5B, KLF2, LAMP1, LAMP2, LAMP3, LAT, LBR, LDLR, LDLRAP1, LGALS1, LMAN1, LMNA, LMTK2, LPL, LRRK2, LRSAM1, M6PR, MAP1LC3A, MAPT, MGP, MIR143, MIR145,
MMP2, MMP9, MUL1, MYO5A, MYO6, MYOC, NCKIPSD, NEWENTRY, NF2, NKD2, NOD1, NOD2, NODAL, NOS3, NPC1, NPPC, NTRK1, NTS, NUCB2, OPTN, P2RY1, P2RY4, PAX2, PGRMC1, PIN1,
PINK1, PLA2G2A, PLA2G7, PLN, PMEL, PRG2, PRICKLE1, PRKAR2B, PRKCD, PRKCE, PRKD2, PRKN, PROC, PTGES, PTGS2, PTPN1, PTPN23, PTPRN2, PVR, RAB11A, RAB11B, RAB11FIP1, RAB25, RAB29, RAB3A,
RAB3B, RAB3C, RAB4A, RAB4B, RAB5A, RAB5B, RAB6A, RAB8A, RALB, RBMX, RBP4, RCAN1, REST, RFFL, RHOA, RHOQ, RIN3, RNASE3, RNASE7, RP2, RPH3A, RTN1, RUSC2, RYR2, S100A8,
S100A9, SACK1H, SAR1A, SCAMP3, SCAMP5, SEC22B, SEL1L, SEMG2, SERPINB2, SHKBP1, SLC11A2, SLC18A1, SLC18A2, SLC22A5, SLC2A4, SLC30A4, SLC35B4, SLC5A1, SLC9A6, SLC9A7, SMN1, SNAP25, SNCA, SNCB, SNRPB,
SNX15, SNX17, SNX9, SORT1, SPG11, SPRED2, STX11, STX1A, STX5, SYN1, SYNJ1, SYT1, SYT2, SYT4, SYT7, TGFA, TGFB1, TGOLN2, THBS1, TLR2, TLR4, TNFRSF11B, TNFRSF1A, TNFRSF8, TNFSF11,
TNK2, TP53, TRAPPC3, TRPC5, TSG101, TTPA, TUB, TULP1, UBXN6, USP33, USP8, VAMP2, VAMP7, VAPA, VAPB, VDR, VEGFA, VPS13A, VPS4A, VPS4B, VPS52, VPS53, VPS54, YWHAB, ZFYVE26,
ZFYVE9
